insulin receptor complex
Drosophila melanogaster, Gene Ontology annotations

A disulfide-bonded, heterotetrameric receptor complex. The alpha chains are entirely extracellular, while each beta chain has one transmembrane domain. The ligand binds to the alpha subunit extracellular domain and the kinase is associated with the beta subunit intracellular domain.

Identifier: GO:0005899
Parent terms: is a plasma membrane signaling receptor complex; is a protein kinase complex
Aspect: cellular component
Evidence codes: IBA biological aspect of ancestor; IDA direct assay

Genes annotated directly (1):
- InR (Insulin-like receptor): part of, IDA PMID:3934169; IDA PMID:7628438; IBA
